Prrc2c
Mus musculus, miEAA, miRTarBase mature

microRNAs (6):
mmu-miR-181a-5p mmu-miR-7b-5p mmu-miR-541-5p mmu-let-7b-5p mmu-miR-136-5p mmu-miR-19b-3p
